# mitochondrial FAD transmembrane transport (GO:1990548)

Organism: Homo sapiens
Source: miEAA, GO Annotations indirect mature

microRNAs (62):
hsa-miR-6833-3p, hsa-miR-6858-3p, hsa-miR-4722-5p, hsa-miR-6851-5p, hsa-miR-4691-5p, hsa-miR-4422, hsa-miR-4713-5p, hsa-miR-3137, hsa-miR-16-5p, hsa-miR-98-5p, hsa-miR-6867-3p, hsa-miR-4753-3p, hsa-miR-6515-3p, hsa-miR-6809-3p, hsa-miR-4487, hsa-miR-377-5p, hsa-miR-6134, hsa-miR-3160-3p, hsa-miR-590-3p, hsa-miR-558, hsa-miR-6799-5p, hsa-miR-3689d, hsa-miR-6792-3p, hsa-miR-132-3p, hsa-miR-32-5p,
hsa-miR-4768-3p, hsa-miR-6499-3p, hsa-miR-212-3p, hsa-miR-4768-5p, hsa-miR-4469, hsa-miR-5681b, hsa-miR-4287, hsa-miR-9-3p, hsa-miR-363-3p, hsa-miR-141-5p, hsa-miR-455-3p, hsa-miR-1247-3p, hsa-miR-668-3p, hsa-miR-6086, hsa-miR-629-3p, hsa-miR-6880-5p, hsa-miR-4704-3p, hsa-miR-339-5p, hsa-miR-367-3p, hsa-miR-1236-3p, hsa-miR-483-3p, hsa-miR-6516-5p, hsa-miR-578, hsa-miR-7847-3p, hsa-miR-25-3p,
hsa-miR-4775, hsa-miR-4795-3p, hsa-miR-92b-3p, hsa-miR-4676-5p, hsa-miR-6835-3p, hsa-miR-575, hsa-miR-4685-3p, hsa-miR-92a-3p, hsa-miR-7113-3p, hsa-miR-194-5p, hsa-let-7b-5p, hsa-miR-501-5p
